microRNA set: Ion channel transport
Species: Homo sapiens
Database: miEAA, miRPathDB Reactome mature

microRNAs (9):
- hsa-miR-130a-3p
- hsa-miR-301a-3p
- hsa-miR-301b-3p
- hsa-miR-3171
- hsa-miR-3666
- hsa-miR-4295
- hsa-miR-454-3p
- hsa-miR-6886-3p
- hsa-miR-760
